Organism: Homo sapiens
Source: miEAA, NPInter mature

microRNAs (2):
- hsa-miR-106a-3p
- hsa-miR-302b-3p

microRNA set: CTA-204B4.2
